Gene list: PMC6981639 F1
Species: Homo sapiens
Database: Enrichr library PFOCR Pathways 2023
Study: PMC6981639
Set type: genes read from a pathway figure of a published paper
Resource: https://pfocr.wikipathways.org/

Genes (13):
A4GALT, B3GALT4, B3GNT5, B4GALNT1, GM2A, GML, GML2, HEXA, HEXB, ST3GAL5, ST8SIA1, ST8SIA5, UGCG
